transposable element silencing by heterochromatin formation
Mus musculus, Gene Ontology annotations

A transposable element silencing mechanism involving heterochromatin assembly. Heterochromatin is a chromatin conformation that is refractory to transcription.

Identifier: GO:0141005
Parent terms: is a transposable element silencing; is a constitutive heterochromatin formation
Child terms with annotated genes: transposable element silencing by piRNA-mediated heterochromatin formation (6); transposable element silencing by piRNA-mediated DNA methylation (17)
Aspect: biological process
Evidence codes: IDA direct assay; IEA electronic annotation; IMP mutant phenotype; ISO sequence orthology; ISS sequence or structural similarity

Genes annotated directly (16):
- Dnmt3b (DNA methyltransferase 3B): acts upstream of or within, IDA PMID:27856912 | involved in, IEA
- Dnmt3c (DNA methyltransferase 3C): acts upstream of or within, IDA PMID:27856912 | involved in, IMP PMID:28854222; IEA
- Dnmt3l (DNA methyltransferase 3-like): acts upstream of or within, IMP PMID:25503965 | involved in, IMP PMID:15318244
- Morc1 (microrchidia 1): acts upstream of or within, IMP (negatively regulates retrotransposition) PMID:25503965
- Morc2a (microrchidia 2A): involved in, IMP PMID:29728365; ISO
- Morc2b (microrchidia 2B): involved in, ISO
- Mphosph8 (M-phase phosphoprotein 8): involved in, ISS; IEA; ISO
- Piwil1 (piwi-like RNA-mediated gene silencing 1): involved in, IEA
- Piwil2 (piwi-like RNA-mediated gene silencing 2): acts upstream of positive effect, IMP PMID:22020280 | involved in, IEA
- Piwil4 (piwi-like RNA-mediated gene silencing 4): acts upstream of or within, IMP PMID:25503965 | acts upstream of positive effect, IMP PMID:22020280 | involved in, IEA
- Pphln1 (periphilin 1): involved in, ISS; ISO
- Resf1 (retroelement silencing factor 1): involved in, IMP PMID:29728365
- Setdb1 (SET domain, bifurcated 1): involved in, IMP PMID:29728365; IEA; ISO
- Smyd5 (SET and MYND domain containing 5): involved in, IMP PMID:28951459; IEA; ISO
- Tasor (transcription activation suppressor): involved in, IEA; ISO
- Tnrc18 (trinucleotide repeat containing 18): involved in, IMP PMID:37938770; ISS; IEA; ISO

Further genes annotated to more specific terms (13):
Ddx4, Dnmt3a, Fkbp6, Gm52993, Mael, Mov10l1, Spin1, Spocd1, Tdrd1, Tdrd12, Tdrd5, Tdrd9, Tex15
